pharyngeal bar
Drosophila melanogaster, FlyBase phenotype annotations (phenotypic class, or the anatomical structure affected)

Longitudinal chitinous ridge that extends ventrally along the entire length of the floor of the larval pharynx. There are 9 of these folds in third instar larvae and 7 in the second.

Identifier: FBbt:00001867
Synonyms: pharyngeal rib; pharyngeal ridge; T rib; T-bar
Parent terms: is a cuticular specialization; part of embryonic/larval pharynx

Genes whose perturbation gives this phenotype (2):
- mor (moira): mor<4A3> (embryonic stage) PMID:7498774
- Dfd (Deformed): Dfd<3> (embryonic stage) PMID:7498774
